# 15608674-Table2

Organism: Homo sapiens
Source: Harmonizome dataset GeneSigDB Published Gene Signatures
Set type: PubMedID
Association: gene-PubMedID associations by PubMedID of publication reporting gene signature
Measurement: association by data aggregation

Genes (13):
- C1S (complement C1s)
- CLU (clusterin)
- CTSB (cathepsin B)
- DIO2 (iodothyronine deiodinase 2)
- EFEMP1 (EGF-like fibulin extracellular matrix protein 1)
- FOLR1 (folate receptor alpha)
- FOLR2 (folate receptor beta)
- FOLR3 (folate receptor gamma)
- ITPR1 (inositol 1,4,5-trisphosphate receptor type 1)
- NPR3 (natriuretic peptide receptor 3)
- S100P (S100 calcium binding protein P)
- SGK1 (serum/glucocorticoid regulated kinase 1)
- VAV3 (vav guanine nucleotide exchange factor 3)

Study: PMID:15608674
Link: http://genesigdb.org/genesigdb/signaturedetail.jsp?signatureId=15608674-Table2
